Seborrhoeic blepharitis
Homo sapiens, Human Phenotype Ontology gene annotations

Inflammation of the eyelid due to overactivity of the sebaceous gland.

Identifier: HP:0500046
Parent terms: is a Posterior blepharitis

Genes with this phenotype in their diseases (3):
- GATA1 (GATA binding protein 1): Congenital erythropoietic porphyria (ORPHA:79277, very rare)
- UROD (uroporphyrinogen decarboxylase): Hepatoerythropoietic porphyria (ORPHA:95159, very rare)
- UROS (uroporphyrinogen III synthase): Congenital erythropoietic porphyria (ORPHA:79277, very rare)
